Organism: Homo sapiens
Source: Rat Genome Database Pathway Ontology annotations
Evidence codes: EXP inferred from experiment

Genes annotated directly: EXP from SMPDB (60):
- ABCC8 (ATP binding cassette subfamily C member 8)
- ABCC9 (ATP binding cassette subfamily C member 9)
- ADRB1 (adrenoceptor beta 1)
- AGTR1 (angiotensin II receptor type 1)
- ALG10B (ALG10 alpha-1,2-glucosyltransferase B)
- ATP1A1 (ATPase Na+/K+ transporting subunit alpha 1)
- ATP1A2 (ATPase Na+/K+ transporting subunit alpha 2)
- ATP1A3 (ATPase Na+/K+ transporting subunit alpha 3)
- ATP1A4 (ATPase Na+/K+ transporting subunit alpha 4)
- ATP1B1 (ATPase Na+/K+ transporting subunit beta 1)
- ATP1B2 (ATPase Na+/K+ transporting subunit beta 2)
- ATP1B3 (ATPase Na+/K+ transporting subunit beta 3)
- ATP1B4 (ATPase Na+/K+ transporting family member beta 4)
- ATP2A2 (ATPase sarcoplasmic/endoplasmic reticulum Ca2+ transporting 2)
- CACNA1C (calcium voltage-gated channel subunit alpha1 C)
- CACNA1G (calcium voltage-gated channel subunit alpha1 G)
- CACNA1H (calcium voltage-gated channel subunit alpha1 H)
- CACNA2D2 (calcium voltage-gated channel auxiliary subunit alpha2delta 2)
- CACNB1 (calcium voltage-gated channel auxiliary subunit beta 1)
- CALM1 (calmodulin 1)
- CHRM2 (cholinergic receptor muscarinic 2)
- DLG1 (discs large MAGUK scaffold protein 1)
- FXYD2 (FXYD domain containing ion transport regulator 2)
- HCN4 (hyperpolarization activated cyclic nucleotide gated potassium channel 4)
- ITPR1 (inositol 1,4,5-trisphosphate receptor type 1)
- KCNA5 (potassium voltage-gated channel subfamily A member 5)
- KCND3 (potassium voltage-gated channel subfamily D member 3)
- KCNE1 (potassium voltage-gated channel subfamily E regulatory subunit 1)
- KCNE2 (potassium voltage-gated channel subfamily E regulatory subunit 2)
- KCNH2 (potassium voltage-gated channel subfamily H member 2)
- KCNIP2 (potassium voltage-gated channel interacting protein 2)
- KCNJ11 (potassium inwardly rectifying channel subfamily J member 11)
- KCNJ2 (potassium inwardly rectifying channel subfamily J member 2)
- KCNJ3 (potassium inwardly rectifying channel subfamily J member 3)
- KCNJ4 (potassium inwardly rectifying channel subfamily J member 4)
- KCNJ5 (potassium inwardly rectifying channel subfamily J member 5)
- KCNJ8 (potassium inwardly rectifying channel subfamily J member 8)
- KCNK1 (potassium two pore domain channel subfamily K member 1)
- KCNQ1 (potassium voltage-gated channel subfamily Q member 1)
- MYLK (myosin light chain kinase)
- PLCB1 (phospholipase C beta 1)
- PLN (phospholamban)
- PRKACA (protein kinase cAMP-activated catalytic subunit alpha)
- PRKAR1A (protein kinase cAMP-dependent type I regulatory subunit alpha)
- RYR2 (ryanodine receptor 2)
- SCN5A (sodium voltage-gated channel alpha subunit 5)
- SLC8A1 (solute carrier family 8 member A1)
- SNTA1 (syntrophin alpha 1)
- SNTB1 (syntrophin beta 1)
- SNTB2 (syntrophin beta 2)
- TNNC1 (troponin C1, slow skeletal and cardiac type)
- TNNC2 (troponin C2, fast skeletal type)
- TNNI1 (troponin I1, slow skeletal type)
- TNNI2 (troponin I2, fast skeletal type)
- TNNI3 (troponin I3, cardiac type)
- TNNT1 (troponin T1, slow skeletal type)
- TNNT2 (troponin T2, cardiac type)
- TNNT3 (troponin T3, fast skeletal type)
- TPM1 (tropomyosin 1)
- TPM2 (tropomyosin 2)

Pathway: levobunolol pharmacodynamics pathway
The pathway of levobunolol-target interaction and of the biochemical or physiological responses to drug. The drug is a non-selective antagonist of beta adrenergic used in the treatment of glaucoma. Genetic variations can cause differences in the response of the organism to the drug.
Identifier: PW:0002309
Parent terms: is a levobunolol drug pathway
